# protein serine/threonine phosphatase inhibitor activity

Organism: Nakaseomyces glabratus CBS 138
Source: Gene Ontology annotations
Aspect: molecular function
Evidence codes: IEA electronic annotation

Binds to and stops, prevents or reduces the activity of a serine/threonine protein phosphatase, an enzyme that catalyzes the reaction: protein serine/threonine phosphate + H2O = protein serine/threonine + phosphate.

Genes annotated directly (1):
- CAGL0K06699g: enables, IEA

Identifier: GO:0004865
Parent terms: is a protein phosphatase inhibitor activity
